Lafora disease
Mus musculus, Alliance of Genome Resources disease annotations

A progressive myoclonus epilepsy characterized by myoclonus and/or generalized seizures, visual hallucinations, and progressive neurological decline with onset between 8 and 18 years of age that has material basis in homozygous or compound heterozygous mutation in either NHLRC1 on chromosome 6p22.3 or EPM2A on chromosome 6q24.3.

Identifier: DOID:3534
Synonyms: epilepsy, progressive myoclonic 2; EPM2; Lafora's disease; Lafora body disease; Lafora body disorder; Lafora myoclonic epilepsy
Parent terms: is a autosomal recessive disease; is a progressive myoclonus epilepsy; is a Nervous System Heredodegenerative Disorders
Child terms with annotated genes: Lafora disease 2 (1); Lafora disease 1 (1)
Evidence codes: IEA electronic annotation; TAS traceable author statement

Associated genes (4):
- Gys1 (glycogen synthase 1, muscle): implicated via orthology, IEA based on GYS1 (Hsa), Glys (Dme)
- Nhlrc1 (NHL repeat containing 1): implicated, TAS (Nhlrc1<tm1Bmin>) PMID:21077101; TAS (Nhlrc1<tm1.2Geno>) PMID:22186026; TAS (Nhlrc1<tm1(KOMP)Vlcg>) PMID:20538597; 1 more
- Gys2 (glycogen synthase 2): implicated via orthology, IEA based on Glys (Dme)
- Epm2a (epilepsy, progressive myoclonic epilepsy, type 2 gene alpha): implicated, TAS (Epm2a<tm1Kzy>) PMID:12019206; TAS (Epm2a<tm1Kzy>) PMID:21493628 | implicated via orthology, IEA based on EPM2A (Hsa), epm2a (Dre)
